Organism: Homo sapiens
Source: Harmonizome dataset TISSUES Text-mining Tissue Protein Expression Evidence Scores
Set type: tissue
Association: protein-tissue associations from automated text-mining of biomedical literature
Measurement: association by text-mining

Genes (328):
MPO, C5AR1, ITGAM, ELANE, GUSB, CTSG, SOD2, CXCL8, DECR1, ALOX5, LYZ, CAT, LTF, TNF, ICAM1, BPI, ALB, IL1B, SELP, SELL, CR1, PCLAF, ITGAL, PLA2G1B, CSN1S1,
CSF2, SELE, FN1, MMP8, PRTN3, CD79A, IL1A, CXCR1, IL6, ALPG, ALPL, ALPP, FCGR1A, CXCR2, CRP, SERPINA1, GABARAP, MAPK10, CTRL, ITGB2, AZU1, LTB4R, MMP9, CD47, FCGR3A,
CD4, FPR1, C3, GPX4, GPX5, GPX1, VCAM1, PGLYRP4, PTAFR, HSH2D, FPR2, ACP3, CCL2, PML, CFI, IL10, KNG1, ANXA1, BCKDHA, CCL3, F3, CEACAM8, NT5E, GPR32, CYP4F3,
CFP, SELPLG, LPO, FTH1, CD55, FTL, PGLYRP2, CALM3, CALM2, CALM1, KLKB1, CTSC, IMMT, PPBP, ADGRG6, SERPINC1, PLA2G4A, CXCL1, PGLYRP3, ESAM, PLG, RARA, SAG, TSPO, HCK,
LTA4H, ADA, FUT4, POLR1A, TLR2, CSF3, MMP2, DEFA3, ARL14, TF, MGAM, SLC11A1, ALOX12, CXCL2, KRT16, FGR, F12, ITGA5, TLR4, TIMP1, IL2, FCGR2A, ITGA4, SEBOX, CAMP,
PTGS2, PGLYRP1, IL1RN, PI3, LPCAT1, SERPING1, CD59, THBD, ITGA6, EDN1, EDA, ITGA2B, GJB6, ANXA5, KAT5, LBP, ST8SIA2, LPCAT2, PIGA, CTSD, GOT1, CD68, ANG, NOS2, GYPC,
PTGDS, CXCL10, CSNK2B, GOT2, KLK8, ACE, PTGS1, G6PD, MMP1, EPX, PNN, MORC3, A2M, INS, TAC1, MAK16, SLPI, CXCL5, F2, CLPP, CASP3, CYBB, LTC4S, IL4, HPX,
PTH, PYGB, HPGD, PLA2G2A, PYGL, STX2, PYGM, ADORA2B, SBDS, SOCS5, CRYGN, DNAH8, GSR, THY1, CYP4F2, C4A, IL17A, RBP3, S100A8, MMP7, CFH, CRPPA, CP, IFT122, CD63,
GALE, YARS1, B2M, TGFB1, APCS, C5, ALOX15, SPEG, VNN2, SPN, TMEM11, PTGIR, S100A9, RNASEH2A, PF4, SPG7, GSN, TMSB4X, TNFRSF1B, NOS3, TTL, HDAC7, HP, IL2RA, NPS,
TUB, GLB1, ALDH3A2, AADACL3, CCL13, PLAT, FASLG, HPR, ADORA2A, GSS, CADM1, SLC17A5, DUOX2, TUBB4B, PHLDA3, DUOX1, HBA2, IL2RG, CTSS, TRIM37, MAMDC4, MMP25, CD44, CFD, MYLK,
NEUROD1, SERPINF2, XDH, VWF, C2, SYK, PIK3CG, CCL4, SERPINB1, PRF1, IL15, POMC, CERK, PARP1, GPR176, SERPIND1, CMKLR1, HBA1, SRXN1, FCGR3B, SNN, CTSB, CD14, SERPINB6, TIMP2,
CD19, HMOX1, PFN4, PTGFRN, POR, HYDIN, CCR1, ENTPD1, FCGR2B, CD46, NR3C1, CYP4F8, CYP2B6, IFNA1, ITGAX, TP53, DDIT4L, FABP9, AKT1, TBXA2R, LMAN1, KLK11, HRH1, PFKM, TSKU,
RAC2, NFKBIA, OPN3, DNTT, P4HA2, LAP3, CTSE, LUM, MMP26, TBXAS1, CCL23, CLCN3, HK3, HK1, NXT1, MAPT, PFN2, RELA, TLR9, MAPKAPK2, SRC, CYP4F12, PTGES, AP2M1, PFN1,
RNPS1, PTPRC, TNFRSF1A

Gene list: polymorphonuclear leukocyte
Any fully developed granular leukocyte whose nucleus contains multiple lobes joined by filamentous connections, especially a neutrophil. (BRENDA Tissue and Enzyme Source Ontology, BTO_0001026)
